GO term: aminoacyl-tRNA metabolism involved in translational fidelity
Species: Caenorhabditis elegans
Database: Gene Ontology annotations
Description: Any process which detects an amino-acid acetylated tRNA is charged with the correct amino acid, or removes incorrect amino acids from a charged tRNA. This process can be performed by tRNA synthases, or by subsequent reactions after tRNA aminoacylation.
Identifier: GO:0106074
Parent terms: is a tRNA metabolic process; is a regulation of translational fidelity
Aspect: biological process
Evidence codes: IEA electronic annotation

Genes annotated directly: involved in, IEA (8):
- lars-1 (Leucine--tRNA ligase)
- aars-2 (Alanine--tRNA ligase, cytoplasmic)
- aars-1 (Alanine--tRNA ligase, mitochondrial)
- iars-1 (Isoleucine--tRNA ligase, cytoplasmic)
- vars-1 (valine--tRNA ligase)
- glp-4 (Valine--tRNA ligase)
- pqn-68 (D-aminoacyl-tRNA deacylase)
- iars-2 (isoleucine--tRNA ligase)
